# macrophage apoptotic process

Organism: Mus musculus
Source: Gene Ontology annotations
Aspect: biological process
Evidence codes: IBA biological aspect of ancestor; IMP mutant phenotype

Any apoptotic process in a macrophage, a mononuclear phagocyte present in a variety of tissues.

Genes annotated directly (1):
- Plekho2 (pleckstrin homology domain containing O2): acts upstream of or within, IMP (occurs in peritoneal cavity) PMID:28627369; IMP (occurs in blood) PMID:28627369; IMP (occurs in spleen) PMID:28627369 | involved in, IBA

Identifier: GO:0071888
Parent terms: is a inflammatory cell apoptotic process; is a myeloid cell apoptotic process; is a leukocyte apoptotic process
